Organism: Homo sapiens
Source: DisGeNET, all sources
Class: Neoplastic Process

Score below 0.1, mostly text-mined (7):
- BCL2 (BCL2 apoptosis regulator)
- MYC (MYC proto-oncogene, bHLH transcription factor)
- CD274 (CD274 molecule)
- EZH2 (enhancer of zeste 2 polycomb repressive complex 2 subunit)
- MYD88 (MYD88 innate immune signal transduction adaptor)
- MIR127 (microRNA 127)
- MIR17 (microRNA 17)

Disease: Diffuse large B-cell lymphoma of central nervous system
UMLS: C2026186
